microRNA set: Shroom2
Species: Mus musculus
Database: miEAA, miRTarBase mature

microRNAs (3):
- mmu-miR-223-3p
- mmu-miR-340-5p
- mmu-miR-362-5p
